Organism: Mus musculus
Source: Alliance of Genome Resources disease annotations
Evidence codes: IEA electronic annotation

Associated genes (1):
- Mapkapk3 (mitogen-activated protein kinase-activated protein kinase 3): implicated via orthology, IEA based on MAPKAPK3 (Hsa)

Disease: patterned macular dystrophy 3
A patterned macular dystrophy characterized by a 'dry desert land' pattern of the fundus, involving the posterior pole initially and progressing from the temporal fovea to the periphery of the retina developing in the fourth or fifth decade of life that has material basis in heterozygous mutation in the MAPKAPK3 gene on chromosome 3p21.
Identifier: DOID:0060865
Synonyms: MAPKAPK3-RELATED CONDITION; MARTINIQUE CRINKLED RETINAL PIGMENT EPITHELIOPATHY; MDPT3
Parent terms: is a patterned macular dystrophy
